Organism: Homo sapiens
Source: Gene Ontology annotations
Aspect: cellular component
Evidence codes: ISS sequence or structural similarity

Genes annotated directly (2):
- FMR1 (fragile X messenger ribonucleoprotein 1): located in, ISS
- MAP2 (microtubule associated protein 2): located in, ISS (part of hippocampal pyramidal neuron)

GO term: dendritic filopodium
A small, membranous protrusion found primarily on dendritic stretches of developing neurons. May receive synaptic input, and can develop into dendritic spines.
Identifier: GO:1902737
Synonyms: dendrite filopodium
Parent terms: is a filopodium; is a neuron projection; part of dendrite
